Organism: Homo sapiens
Source: Enrichr library Enrichr Users Contributed Lists 2020
Set type: gene lists contributed by users
Resource: https://maayanlab.cloud/Enrichr

Genes (367):
ABCA17P, ABI2, ABL1, ACADVL, ACKR3, ACOT12, ACTR3B, ACTRT1, ADAM2, ADCY5, ADCYAP1R1, ADGRA1, AFF3, ALG10, ALG10B, ALPL, AMN1, ANK1, ANKS1B, ANP32A, ANP32CP, APOBEC1, APOBEC3B, APOBEC3D, APOBEC3F,
APOBEC3G, APOBEC3H, ARID4A, ARL4C, ATIC, ATXN7L3, AUH, BAIAP2L2, C2, C2CD3, C9, CALB2, CAMLG, CASK, CASZ1, CBARP, CCDC28A, CCDC57, CCDC8, CCIN, CCK, CD28, CD300LF, CD8B, CD8B2,
CDC34, CDCA4, CDH9, CDKAL1, CELSR3, CENPE, CENPF, CEP120, CEP192, CHIA, CHMP6, CHST7, CKS2, CLCN7, CNTNAP1, COL4A2, CPAP, CPLX2, CRISPLD2, CRK, CSMD1, CSNK2A1, CSNK2A3, CTTNBP2NL, CUL1,
CYFIP2, DAP, DCAF12, DEAF1, DNAAF5, DRC10, DTX1, DYNC2LI1, DYRK1A, EBF3, EDAR, EDEM2, EEA1, EIF3D, EIF5B, ENPP6, EPHA4, EPS15, ETS1, ETV3, EXOC3L4, FAM151A, FAM156A, FAM156B, FAM25A,
FAM25C, FAM25G, FAM53A, FAM76A, FASLG, FBXO33, FGF7, FGFR2, FLRT2, FOXRED2, FRYL, FZD9, GABRA5, GBA2, GBP1, GBP2, GBP3, GDPD4, GFRA4, GHITM, GID4, GJD4, GLI2, GMIP, GPAM,
GPC6, GPR101, GPR146, GRM3, GUCA1A, GUCA1ANB-GUCA1A, HAS1, HAVCR2, HBS1L, HLA-DQB1, HLA-DQB2, HMGB4, HNF4G, HOOK2, HPCAL1, HS6ST2, IFI44, IFNGR2, IL17C, IL17RC, IL1RAP, IMMP2L, ING1, INPP4B, INTU,
IRF4, ITPKB, IVNS1ABP, JADE3, JMJD7-PLA2G4B, KANTR, KAZN, KCNE2, KCNG2, KLC2, KLHL1, KLHL12, KRTAP5-10, KRTAP5-2, KRTAP5-7, LAMTOR4, LAT2, LCLAT1, LGALS8, LGMN, LPCAT3, LRRIQ3, MACF1, MAP3K15, MED10,
MEG3, MEIS2, MGAT5, MIR106A, MIR190A, MIR26A2, MIR29B2, MIR874, MKI67, MLEC, MMP16, MMP17, MND1, MNMIP1, MORC4, MOSPD1, MRGPRG, MRPL45, MSANTD1, MYO7A, MYT1L, NADK, NAPSA, NARS2, NAT1,
NAT2, NCK2, NFATC1, NID1, NKX6-2, NLRP9, NMI, NNMT, NPAS1, NRON, NUS1, OGDHL, OPA3, OR5AC1, ORAI1, OTOS, OXA1L, PABPC4L, PACRG, PATZ1, PDCD2, PDCL, PDE10A, PDE9A, PDIA2,
PEG13, PELO, PHF13, PHF8, PIGK, PIK3R5, PIPOX, PLA2G4B, PLLP, POLRMT, POM121, POM121B, POM121C, PPT1, PRELP, PRKAR1B, PRSS27, PTCHD3, PTGDR, PTPRC, PTPRJ, PTPRK, PXDN, RAB38, RAB43,
RALBP1, RANBP9, RAPGEF3, RB1, RBFOX1, RBPMS, RCN2, RERE, RGS12, RGS7BP, RIMBP2, RNASE4, RNF114, RNF182, RPL39, RPS6KA1, RPSA, RPSA2, SASH1, SAYSD1, SCML2, SEC23A, SEH1L, SH2B2, SH2D4B,
SHANK2, SHISA2, SHROOM2, SIM2, SLAMF1, SLC17A8, SLC1A1, SLC1A5, SLC25A36, SLC25A37, SLC39A10, SLC43A2, SLC4A4, SLC7A8, SLC8A2, SLC9A6, SMG6, SMS, SND1, SNED1, SNRPN, SNURF, SOWAHC, SPINK7, SPIRE1,
STPG2, STX8, SUN5, TACC1, TACC2, TAGLN2, TAS1R2, TBC1D9B, TBL1X, TBL1Y, TBX15, TBX5, TCF7L1, TGFBR2, TLE1, TLL1, TMEM108, TMEM140, TMEM176B, TMEM178B, TMEM229B, TMEM235, TMEM243, TNFRSF4, TP53BP2,
TPT1, TPT1P8, TREH, TRIM6, TRPM4, TSHZ3, TTC24, TUBA3C, TUBA3D, TVP23A, TXNL1, UBAP1, UBE2T, UBQLN4, UBR4, UGT2B10, UGT2B11, UGT2B15, UGT2B17, UGT2B28, UGT2B4, UGT2B7, USE1, USP4, VGLL4,
VRK3, WDR1, WDR44, WDR59, WFDC3, WFS1, WRNIP1, ZBED4, ZBTB46, ZFHX3, ZNF486, ZNF506, ZNF629, ZNF679, ZNF722, ZNF735, ZNF791

Set: 3 CPG Filter 0.05 threshold
